# congenital stationary night blindness autosomal dominant 2

Organism: Xenopus laevis
Source: Alliance of Genome Resources disease annotations
Evidence codes: IEA electronic annotation

A congenital stationary night blindness characterized by autosomal dominant inheritance that has material basis in heterozygous mutation in the PDE6B gene on chromosome 4p16.

Associated genes (1):
- pde6b.L (phosphodiesterase 6B L homeolog): implicated via orthology, IEA based on PDE6B (Hsa)

Identifier: DOID:0110863
Synonyms: congenital stationary night blindness, Rambusch type; CSNBAD2
Parent terms: is a congenital stationary night blindness; is a autosomal dominant disease
